# PIK3CA related overgrowth spectrum

Organism: Homo sapiens
Source: DisGeNET, all sources
Class: Disease or Syndrome

Score 0.1 to 0.3 (1):
- PIK3CA (phosphatidylinositol-4,5-bisphosphate 3-kinase catalytic subunit alpha)

Score below 0.1, mostly text-mined (10):
- PIK3CD (phosphatidylinositol-4,5-bisphosphate 3-kinase catalytic subunit delta)
- AKT1 (AKT serine/threonine kinase 1)
- PIK3CB (phosphatidylinositol-4,5-bisphosphate 3-kinase catalytic subunit beta)
- PIK3CG (phosphatidylinositol-4,5-bisphosphate 3-kinase catalytic subunit gamma)
- MTOR (mechanistic target of rapamycin kinase)
- PTEN (phosphatase and tensin homolog)
- SELE (selectin E)
- SELP (selectin P)
- THBD (thrombomodulin)
- TSC2 (TSC complex subunit 2)

UMLS: C4728213
